# Progesterone Measurement

Organism: Homo sapiens
Source: Harmonizome dataset DisGeNET Gene-Phenotype Associations
Set type: phenotype
Association: gene-phenotype associations curated from genetic association studies
Measurement: genetic association by data aggregation from genome-wide association and other genetic association studies

Genes (7):
- SLC22A10 (solute carrier family 22 member 10 (gene/pseudogene))
- KCNH1 (potassium voltage-gated channel subfamily H member 1)
- ZNF789 (zinc finger protein 789)
- ZKSCAN5 (zinc finger with KRAB and SCAN domains 5)
- ZNF394 (zinc finger protein 394)
- BMAL1 (basic helix-loop-helix ARNT like 1)
- HSD17B12 (hydroxysteroid 17-beta dehydrogenase 12)

Link: https://www.disgenet.org/browser/0/1/0/C0373705
